Organism: Mus musculus
Source: Enrichr library miRTarBase 2017
Set type: experimentally supported targets of a microRNA
Resource: http://mirtarbase.mbc.nctu.edu.tw/

Genes (13):
- Lars2 (leucyl-tRNA synthetase, mitochondrial)
- Ino80d (INO80 complex subunit D)
- Rbm34 (RNA binding motif protein 34)
- Senp5 (SUMO/sentrin specific peptidase 5)
- Hmmr (hyaluronan mediated motility receptor (RHAMM))
- Polr2l (polymerase (RNA) II (DNA directed) polypeptide L)
- Nudt5 (nudix hydrolase 5)
- Kbtbd2 (kelch repeat and BTB (POZ) domain containing 2)
- Ankrd34b (ankyrin repeat domain 34B)
- Mxi1 (MAX interactor 1, dimerization protein)
- Nrcam (neuronal cell adhesion molecule)
- Pde4c (phosphodiesterase 4C, cAMP specific)
- ZNF558

Gene set: mmu-miR-5106
